# smoothened binding

Organism: Danio rerio
Source: Gene Ontology annotations
Aspect: molecular function
Evidence codes: IBA biological aspect of ancestor

Binding to a smoothened (smo) protein, which interacts with patched to transmit hedgehog signals.

Genes annotated directly (1):
- ptch2 (patched 2): enables, IBA

Identifier: GO:0005119
Synonyms: smo binding
Parent terms: is a G protein-coupled receptor binding
